rno-miR-149-5p
Rattus norvegicus, miRDB v6.0

Method: targets predicted by MirTarget, scored from 50 to 100; a score above 80 is most likely real

Predicted targets, score 80 to 90 (27):
Art4, Cacnb2, Cct3, Cimap2, Ddi2, Get1, Gpsm1, Irf9, Isy1, Lrrc32, Mtf1, Pde4b, Plcxd2, Rad51d, Rap1a, Rnf2, Sav1, Serf2, Srf, Syt2, Them6, Thy1, Tyw2, Usp10, Zbp1,
Zbtb2, Zfp787

Predicted targets, score 90 to 100 (17):
- Amotl2 (angiomotin like 2)
- Appl2 (adaptor protein, phosphotyrosine interacting with PH domain and leucine zipper 2)
- Arel1 (apoptosis resistant E3 ubiquitin protein ligase 1)
- Cma1 (chymase 1)
- Dll1 (delta like canonical Notch ligand 1)
- Faap20 (FA core complex associated protein 20)
- Faslg (Fas ligand)
- Fkbp14 (FKBP prolyl isomerase 14)
- Foxc1 (forkhead box C1)
- Iqsec2 (IQ motif and Sec7 domain ArfGEF 2)
- Kif2a (kinesin family member 2A)
- Ncoa5 (nuclear receptor coactivator 5)
- Ndst1 (N-deacetylase and N-sulfotransferase 1)
- Phldb1 (pleckstrin homology-like domain, family B, member 1)
- Rsbn1l (round spermatid basic protein 1-like)
- Tnks (tankyrase)
- Zdhhc18 (zDHHC palmitoyltransferase 18)
